Kinase: MAP3K11 (mitogen-activated protein kinase kinase kinase 11)
Species: Homo sapiens
Database: KEA3, Cheng.KSIN library
Content: kinase-substrate interactions compiled by Cheng and colleagues

Substrates (5):
SMAD4, MAP2K4, PIN1, MAP2K3, CAMKK1
